# MSGN1 (mesogenin 1)

Organism: Homo sapiens
Source: ChEA3 tissue library, lung
Content: genes co-expressed with the factor in samples of this tissue

Co-expressed genes (300):
CDY14P, CDY23P, OR2N1P, ZNF736P5Y, OR5B10P, RP1-172N19.3, AC092570.1, RP11-601I15.1, SEPTIN2P1, RP11-62L10.1, RP11-959F10.4, CTD-2195M18.2, RP11-822E23.5, RP11-78E6.1, KRTAP9-3, PRYP2, YPEL5P3, RP1-276J11.3, RP11-812E19.12, RP3-455E7.1, RP11-395E19.4, RP11-153F5.2, AC010492.5, OR52B1P, RP5-1136G13.1,
RP11-1072C15.7, USP9YP31, RP11-811O14.1, HIGD1AP12, DPPA2P2, OR6W1P, MTCO2P24, MTND1P21, RP13-13A3.1, RP11-758I14.2, RPL21P108, MTCYBP31, NOS2P4, OR2T10, ZNF970P, GALP, RP11-640A1.4, RP4-673D20.4, OR4A8, DNAJC19P7, OR4D9, FMO11P, RP3-521E19.3, TPM3P2, AC023274.4,
C1GALT1P3, CLUHP8, AC108059.1, RP11-349A22.2, GPN3P1, LLNLR-276E7.1, CTD-2200P10.3, RP11-308D16.1, RBMY2QP, OR1S1, RP1-139D8.6, AC079448.1, RP11-107G24.3, CTD-2110K23.1, CTB-23I7.3, OR4C13, OR4K7P, OFD1P11Y, RP11-361A23.2, PSMD10P3, RP11-597M17.3, NFU1P2, CLNS1AP1, RP6-204F4.2, TMF1P1,
MTND4LP14, KRT18P50, FXYD6P1, MRM3P2, OR7A11P, RP11-536C10.14, CEACAMP2, RP4-668E10.3, LIN28AP2, CHCHD2P4, CTD-2210A23.1, DDX18P6, CTB-23I7.2, CTB-164L20.1, AC013429.4, RP11-101E19.7, RP11-419M24.1, WNT8A, OR4C10P, RP11-340M11.1, PDZPH1P, ELOCP24, OR10H1, RP11-618I10.3, RP11-252I13.1,
AC002984.2, TSHB, RP11-158I3.1, RP3-391O22.1, NENFP2, CLDN24, C4BPAP2, RANP5, SRP72P1, RPL12P36, IGLV1-62, VN1R8P, AP000445.1, MAPRE1P1, REG1B, KRT90P, RP1-308E4.1, RP11-641A6.8, RP1-127B20.4, CTD-2535P7.2, MTCO1P21, RP11-606P2.1, RPL7L1P5, RPL23AP26, RP11-10F11.2,
CTD-2323K18.2, RP11-31H5.1, BNIP3P34, AC007383.6, TCP11X1, ANKRD20A10P, KRTAP10-7, COX6CP13, RP11-162I7.2, RPL7P17, RP11-32P22.1, VN1R67P, RP11-80F22.8, KYNUP1, OR4K12P, AK6P2, RP11-63K6.4, DPPA3, RP11-480D4.4, RP11-216M21.9, RP11-169K19.1, RP11-355B11.1, RP11-250H24.6, AC002519.6, IFNA2,
MRPS33P2, AL022344.2, OPN4, RPL6P9, CTD-2517O10.5, RP11-347C12.8, GUCA1C, TRMT112P7, RPS3AP53, SLC25A6P6, OR10G1P, LRRC72, MTCO3P42, MTATP6P26, OR7E111P, VN1R9P, CDC50CP, PSMA3P1, RPL21P54, RPSAP29, CCNJP2, MTCO1P46, OFD1P1Y, HMGB3P13, OR2V1,
OR2L2, RIMKLBP1, MTND2P23, RPS7P7, RP11-681L4.1, BNIP3P25, GDF2, RP11-536C10.26, CTC-535M15.1, AP000654.5, CTA-313A17.5, GCSHP1, KRT18P23, RP3-428A13.1, OFD1P5Y, LINC00265-2P, FMO7P, PDCL2P2, GALR3, ABCG8, CPN1, MXRA5Y, TNPO1P3, AC130360.7, SLC9A3P2,
RPS10P28, RP11-18B16.1, RPS3AP24, TXNDC2, CICP2, RP11-114H7.2, FRG2DP, MTND2P21, AC004840.8, AMZ2P2, TMBIM7P, CRYZP1, NDUFB10P1, LA16C-60G3.7, TSBP1, RP11-395M19.1, OR3A2, HSD17B7P1, GABRA6, AC006499.7, KRT18P61, RP11-599B13.8, CDY7P, RP11-430C1.2, AC005336.5,
DNAJC19P8, LINC00266-2P, ASS1P7, AC006195.2, NUTM1, POU5F1P6, AC018865.5, RP11-712B9.5, DNMT3L, Z95704.3, TMIGD1, RP11-101E5.7, OR8G2P, CYCSP11, IFNWP9, RP13-395E19.4, RP11-402G3.6, RP11-635N19.2, TAFA4, RP11-777B9.1, CTD-2353N24.1, RP11-129H15.4, PABPC1P2, RBMY1J, RP11-179H18.5,
EPX, AC064850.4, CLRN2, RP3-354N19.3, RP11-368M16.3, RP3-399J4.4, BPIFB4, C1DP5, UGT2B28, PABPC1P6, RP11-209A2.1, AC243756.1, CYP19A1, RPL23AP67, RP11-453N3.1, ZSWIM5P1, OR2L13, RP3-323B6.1, UNGP3, RP11-21G15.1, KRT8P49, APOBEC1, DEFB134, CUBNP3, RP11-481A20.10,
RFPL4A, OR5H6, RP11-702L6.1, FNDC9, KRT18P24, CEACAM18, RP5-891H21.5, RBMY2TP, XXBAC-BPG637J10.3, OR1L6, AC017035.2, RP11-488L18.3, RHAG, SMPD4P2, POTEA, MTND4P26, RBM48P1, RP13-580B18.2, MTCO2P12, DSG1, RP11-1J11.1, RP11-409K15.1, PPIAP17, TUBB8P8, RP11-467L13.5
